microRNA set: sulfate binding (GO:0043199)
Species: Mus musculus
Database: miEAA, GO Annotations indirect mature

microRNAs (13):
- mmu-let-7b-5p
- mmu-miR-26a-5p
- mmu-miR-485-5p
- mmu-miR-24-3p
- mmu-miR-15a-5p
- mmu-miR-425-5p
- mmu-miR-320-3p
- mmu-miR-1962
- mmu-miR-27b-3p
- mmu-miR-324-3p
- mmu-miR-122-5p
- mmu-miR-23b-3p
- mmu-miR-146b-5p
